Organism: Homo sapiens
Source: Harmonizome dataset HMDB Metabolites of Enzymes
Set type: metabolite
Association: protein-metabolite associations by manual literature curation
Measurement: association by literature curation

Genes (34):
- PNPLA4 (patatin like domain 4, phospholipase and triacylglycerol lipase)
- APOA4 (apolipoprotein A4)
- PNLIPRP2 (pancreatic lipase related protein 2 (gene/pseudogene))
- MOGAT1 (monoacylglycerol O-acyltransferase 1)
- CEL (carboxyl ester lipase)
- APOE (apolipoprotein E)
- LIPG (lipase G, endothelial type)
- MOGAT2 (monoacylglycerol O-acyltransferase 2)
- CD36 (CD36 molecule (CD36 blood group))
- PNLIPRP1 (pancreatic lipase related protein 1)
- MGLL (monoglyceride lipase)
- CPT1A (carnitine palmitoyltransferase 1A)
- PNLIP (pancreatic lipase)
- P4HB (prolyl 4-hydroxylase subunit beta)
- LIPC (lipase C, hepatic type)
- APOC3 (apolipoprotein C3)
- MTTP (microsomal triglyceride transfer protein)
- CES1 (carboxylesterase 1)
- SLC27A1 (solute carrier family 27 member 1)
- LIPF (lipase F, gastric type)
- CPT1B (carnitine palmitoyltransferase 1B)
- APOA5 (apolipoprotein A5)
- LIPE (lipase E, hormone sensitive type)
- APOB (apolipoprotein B)
- DGAT2 (diacylglycerol O-acyltransferase 2)
- PNPLA3 (patatin like domain 3, 1-acylglycerol-3-phosphate O-acyltransferase)
- MOGAT3 (monoacylglycerol O-acyltransferase 3)
- CPT2 (carnitine palmitoyltransferase 2)
- DGAT1 (diacylglycerol O-acyltransferase 1)
- LPL (lipoprotein lipase)
- CETP (cholesteryl ester transfer protein)
- LIPA (lipase A, lysosomal acid type)
- PLB1 (phospholipase B1)
- APOA1 (apolipoprotein A1)

Gene list: TG(16:1(9Z)/20:3(5Z,8Z,11Z)/20:5(5Z,8Z,11Z,14Z,17Z))
Link: http://www.hmdb.ca/metabolites/HMDB48695
